# Crus II, left, paravermis

Organism: Homo sapiens
Source: Harmonizome dataset Allen Brain Atlas Adult Human Brain Tissue Gene Expression Profiles
Set type: tissue
Association: gene-tissue associations by differential expression of gene across tissues
Measurement: gene expression by microarray

High expression (1641):
KRT34, FUT2, LOC253842, ZNF282, UQCC4, TBCCD1, ZNF589, LINC02078, SMNDC1, LOC731157, ZNF143, HPS4, PTPN18, TLE5, UNK, RPS3, PVR, KHDC3L, RAX2, USP44, CRY1, CAPN15, DDX39B, ANGPTL7, SNHG17,
TSPAN9, LINC00623, ZNF528, LRRC47, COL13A1, DBIL5P, MROH8, WASF3, SETD5, ATXN7, LOC81691, ARHGEF10L, MORC2, TMEM109, CTDSP2, AMBRA1, KDM6B, PDS5A, RUMY4, NOD1, CNEP1R1, LHFPL6, C20orf203, LGR4, SLC10A5,
TSEN2, DNMBP, CLK3, ZDHHC7, CREBZF, NCAPD3, LRRC37A17P, PROSER1, MEPCE, SRSF7, PAGR1, MICAL2, TRIM55, ST20, RNF166, MAML1, TRIM32, TDRD6, USP47, CATSPER2, FAM226A, EIF3A, CBS, MIEF1, LOC157562,
LOC90834, TMCO6, SHPRH, KIF25, PILRA, PDZK1, NANOGP1, BRD1, ARF6, GZF1, CRTAM, CTSF, ALPL, ZNF28, RINT1, ZNF142, LOC100130357, SLC66A1, ZBTB39, JMJD7-PLA2G4B, TBC1D20, MPP4, ARID2, APBA3, FAM13A-AS1,
DVL2, DTYMK, ACKR1, CRK, THAP12, ZNF134, TRIM7, LOC100132705, EPB41L5, DCAF13P3, PHTF1, ZRSR2, ZNF418, NKAPD1, DCAF1, APPL1, LOC100288798, U2AF1, USP49, ZSWIM1, BSDC1, RRM2, PRSS55, PRPF38A, LOC284825,
CIRBP, CIDEB, HEXIM2, KLRG1, BCL2A1, MED23, NOAZFP, TARDBP, GNPNAT1, NUP210, RAPGEF6, LYST, TUT4, ZNF501, CNOT6, TMEM120B, ZBED4, HNRNPA0, PARD6B, DDX50, TRIM72, CHTOP, NBEAL2, EP300, ABT1,
RFC4, C18orf15, ATG4B, RIC3, IFFO2, MTERF4, LOC644135, CD40, PLXNB2, FRS3, LYG1, GFOD3P, BLMH, INPP5B, SUPT7L, MARCKS, HCG27, PCID2, YEATS2, VPS72, KANSL1, FBXW2, CDC23, ADAMTS16, NEBL,
DDX11, INPP5J, UBAP2, ZNF747, ANPEP, SMG1, ZCCHC4, NCOA5, PRIMPOL, USP3, TTF1, HNRNPM, H2BW2, C1QTNF3, ZBED5, PCDHA9, RPS21, SFPQ, COIL, GEMIN4, DGKD, P2RX4, RBM4B, ZBED8L, TOPORS,
TRAPPC8, AMMECR1L, PCDHGB3, EIF2S3, SUSD6, MKNK2, KRT10, NUBP1, ZNF211, LOC100131289, LRCH1, TBC1D3F, KBTBD4, TENT4B, ZIC2, KLHL20, PLK1, MIIP, RPIA, ZNF222, IER3IP1, FBXL5, MACF1, KRTAP12-2, FUS,
RBM25, LOC645937, UTP18, PNISR, INSR, C2orf42, FAM156A, IPO5P1, FBXL6, DEPDC5, NXF1, FMR1, SETDB1, MBTPS1, WSCD1, SNHG10, PABIR1, BTD, ANKRD23, SLTM, RCOR1, EIF2S2, RBMX2, MRNIP, VPS26A,
RPL14, F2, DNMT3B, KAT8, GNB3, LOC100287049, SRSF1, NRG4, SPSB2, PCDHAC1, POLR3F, JMJD7, ZNF490, PRRC1, NHEJ1, ZNF562, NBPF15, RBM23, C3orf62, CDC25B, MICU2, METTL3, CHIC2, SRRT, TAF2,
FHIP1A, AKAP9, MSANTD2, FBXL22, MLH1, IGIP, ARSK, MKNK1, LOC649294, SPOP, PABPN1L, THOC2, VPS53, ERCC3, PLGLB2, TLE2, ZNF74, FANCE, PCDHGA5, SF3A1, AMY2A, RNF2, TDP2, NUP98, BEND3,
METTL13, CNKSR1, ZMYM1, L3HYPDH, ULBP2, TMEM129, LRCH3, SYCP3, RIOK3, FLYWCH1, RBM26, POLR2D, GPLD1, WTAP, ORM1, SEPHS1P1, LURAP1L, MTERF2, ZFP91, SLC9D1, POLR1E, NUP160, TRIR, PRRC2C, MYNN,
ZNF251, SPINT1, PRIM2, LOC114224, BCAT2, ZNF273, ZNF304, SHLD1, SIMC1, LINC00526, LEAP2, TRAPPC2, CTAG1B, RPL5, KDM4C, POLR1D, UHRF2, KHDC4, KAT7, MPP3, DIDO1, AP5B1, EED, ZNF34, CNPY4,
AQR, ILF3, NBPF11, MUS81, METTL25, CLEC4G, ARVCF, IGSF9B, LMNB2, SLC2A11, FBXO31, LOC100506282, MYO5C, PDLIM3, SPRY2, UCKL1, PAN2, PRPF39, LOC100133131, ZFP2, CROCCP2, TMEM81, FLJ37201, TRIM67, HNRNPA1P12,
CNPPD1, GTF2A1, TMEM259, PAXIP1-DT, FLJ42393, NRF1, FNBP4, HELQ, HMGN2, QRICH1, PILRB, BEND3P3, INO80D, DAZAP1, ZHX3, MALT1, LOC284837, PDIA2, PCDHA8, SMC5, DONSON, TCAM1P, LOC150776, LSM2, RIOK2,
ZC3H6, RBBP4, HNRNPH3, ING3, CATSPERG, C5orf46, PDZD7, DRICH1, ARMC8, AAAS, YTHDC1, SLC25A34, SYCE2, ANKS6, XRRA1, P4HB, UNC79, SLC25A38, LINC01089, PHKG1, RNFT1, AMY1B, TPCN1, CPT1B, SNRNP200,
STK10, ZNF250, HAUS3, NEMP1, PPIG, UBE2J2, IFITM10, NT5C3A, PLGLB1, LOC100289230, SLC22A5, RBBP6, PFAS, TAF7, TMEM62, OSBPL2, BPTF, TTI2, GLB1L3, RALGAPB, NMRK1, PHF20, ZNF121, SLAIN2, ZNF585A,
ZNF473, TXNDC11, RALGAPA1, SRGAP2C, PLAGL2, GNRHR2, C17orf58, CDC42EP4, LUC7L3, PRKAB1, E2F4, TARBP1, RPL4, GGNBP2, LOC644006, CAPN5, SENP7, FANCA, SCAND3, AFTPH, PRPF38B, PAN3, REV1, SCAF8, DET1,
TRIM50, GPR171, ANKMY1, LRRC37BP1, SLC26A6, ABCA17P, GGA2, TBP, DRAM2, ARL17A, PARGP1, SULT1A3, GOLGA4, ADPRM, AP1G2, WDR33, ULK2, DUSP12, RGL2, RPL34, CARMIL1, ATAD2B, ZNF407, RBM39, EPM2AIP1,
P3H4, IQCC, HDHD3, NUP58, MORC3, SVEP1, NUP42, PIGH, ABCC5, ELP1, DDX27, RAB3IP, RPP14, CCT8, INIP, PUS3, SLC75A1, PDE6D, ZKSCAN8P1, ZBED8, QRICH2, ZNF830, BTBD7, ZNF827, INPP5E,
ZNF875, POU2F1, ELP4, STK17A, ATOSA, CDK8, ASB7, KARS1, HMGXB4, STARD9, MCPH1, OSGEPL1, EZH1, KAT5, SMCP, SF1, LYSMD3, REL, SPATA9, KLF11, MED17, CLK4, MAGOH, TXNL4B, ENO2,
TMEM39A, PKN2, BAZ1B, SLC9A5, ABCA5, RLF, APRG1, ZFYVE26, H4C3, TBL1XR1, ZNF320, ANAPC16, DEPP1, PCGF3, COX19, LINC01530, SNRNP35, HSPB7, COG2, PURG, LCLAT1, WRAP73, LINC01003, NMUR1, TXNRD2,
PER2, TRMT11, DANCR, TRANK1, SNRNP48, CUL4A, DOP1A, PHACTR4, BMP1, TBC1D25, FAM50B, ITGB1BP2, USP1, OSER1, TNRC6B, CRYGS, ERP44, C2orf68, PCBP2, SMIM19, SLC16A13, PISD, BRME1, DCLRE1C, SMPD4,
ESCO1, TMEM192, GCC1, KHDRBS1, RHOXF1, PRORSD1P, TGS1, ZNF433, TAF4, DNASE1, AGAP9, SRCIN1, LOC646670, EDEM3, KAZN, ZNF248, MTCL2, PTEN, ABHD16A, PCBP3, SF3B3, ZSCAN23, PTCD3, LUC7L2, NISCH,
ELOA, SMC3, USP19, SND1, UTP14C, OBI1, RAF1, BCL2L15, SNHG7, HARS2, HNRNPD, METTL24, FAM219B, ZBTB14, PCDHGB7, SLC24A5, TTC17, MTPAP, SAAL1, PCNA, RALGDS, LCOR, ZFYVE28, KCND2, NPIPB15,
PDLIM2, IRF6, NSUN5P1, NELFA, SNRK, THAP6, ZNF681, RECQL4, B4GALT1, ZIC1, BFAR, NBPF1, KATNBL1, DFFB, PARG, TMEM163, RIPPLY2, PCDHGB6, POLD2, DPY19L1P1, TRAPPC11, HSD17B11, RRP15, RNF111, ZNF384,
LINC01000, WDR11, KIF1B, TRA2B, MON2, SRRM1, ZNF566, DHX29, MAGOHB, RNF112, STMND1, BAG5, CBR3, MMS19, CCDC18, EEFSEC, LAMA5, ARAF, PDXDC1, MBIP, LOC389831, RPL3P2, SLC25A41, ZNF292, ANKRA2,
SRSF3, ENTR1P2, PPT2, DSCC1, PIP5K1B, PDE7A, SLC35G2, APMAP, ERCC4, DDX56, CD2AP, ZNF738, GALNT12, FANCC, ANKRD36B, LOC100288893, POGZ, LOC728100, PLEKHA8, ZNF551, RNF146, CLK2, GTF2F1, MYT1, ZNF556,
TFAP2E, SETD2, LMNB1, TPRA1, PTPRB, IGF2BP2, FAM218A, YTHDF1, CAND1, HNRNPA1P33, RAD21, ST18, C2CD5, GANAB, DEK, CPNE1, GID8, JAML, BCL6, SUPT16H, MYEF2, POLE, CAMSAP1, USP42, PRUNE1,
PHIP, RXRB, FBXO5, ATAD5, TPRKB, PLCG1, TRIM47, GCN1, CT45A3, TAS2R5, B4GALNT4, CEP170, CASP3, TMSB15B, POLG2, NAT9, LINS1, LOC728485, KRIT1, WRAP53, IL11, ALS2, WHAMMP3, GPBP1, PAPOLB,
MGC70870, TCP10L, WAC, PGBD1, SEC23B, MED22, JMJD1C, HECTD1, TRIM4, PUS7L, CHGB, NAA60, TIMM9, CPAP, CCDC88B, GSDMB, ZNF493, NAPRT, ZNF563, POMT1, ZNF205-AS1, PDE4DIP, PCGF6, GNPDA2, ANKRD10,
VCAN, FRMD6, SNHG28, POLR2B, RWDD4, SMAD1, LPCAT3, EOMES, SART3, PARP16, AGAP11, PRIM1, TTLL1, CLCNKA, EIF4B, RPL21, CWC25, LSM6, PRSS33, ERCC6L2-AS1, SMAD4, FOXN3, EPC1, ZNF547, TCF19,
PCBP4, MED1, TMEM128, FAM135A, CCNL2, BAZ2A, ZNF618, ULK3, BCL7A, XRCC1, RNF5, UCK1, BTN2A1, KLHL3, RBM4, RRN3P1, RBM7, AEBP2, ELL3, EIF3E, SEC14L1, LTBP3, PPWD1, LOC730268, SGF29,
STX10, PRDM1, NREP, LAGE3P1, THRAP3, KCNK10, MAB21L1, RPL12, PREB, GFPT2, CCT7, BLM, TMEM185A, CTCF, BMP4, LINC01560, SUZ12, SRSF11, HSCB, ZC3H4, TRIM28, INTS6L, LOC100129616, THUMPD2, XRN1,
RFLNB, EXOSC7, XPNPEP1, GCNT2, RABGGTB, CC2D1A, IGLL3P, ARFGEF3, GSTA4, SMPD2, DEGS2, CDC26, THAP2, ZNF451, ANAPC10, DHX15, ANP32E, MCMBP, FGF20, NDRG3, LINC00667, RIC1, PRDX3, WHAMM, CDK12,
ZNF840P, ZBTB34, TM9SF2, TDG, NXPH4, HERPUD2, MAP3K21, NANOG, SRSF4, BICRAL, SNRPB, PPP1R15B, CLIP1, CHRNA10, LAMC2, H2BW4P, RPS6KB2, SUN1, CENPC, CHD1, ANK3, CCDC93, MCTP1, ZHX1, RFXAP,
ATP6V1G2, LINC00900, TMUB2, ZNF596, TENT4A, ACSF2, FAM193A, RAB28, MACROH2A2, ABCG4, CRAMP1, LIPJ, FIGNL1, PCCA, PDC, SEMA4C, CGGBP1, CDC42SE1, PPFIA1, MBTD1, TTC33, LETM2, SNIP1, NUP205, SSH1,
RBCK1, TRIM68, ALAS1, NSD1, GRIN3B, CTBP2, ANKRD12, MBD4, USP15, ZMYM6, GPR137C, AFG2B, RALGPS1, PPP6R3, NUP153, PTCH1, ANKRD49, UPF3B, RPS6KB1, ARFGAP3, SMARCD2, LSM14B, SPATA20, CHSY1, ZNF12,
SLC38A9, RPA1, TSPAN1, AMZ2P1, GPAT4, HMCES, POM121L9P, WFIKKN2, PSG3, CCNJ, RPL13AP3, RRM1, PALB2, SNW1, PLK5, CUL7, TULP3, ZNF124, HNRNPA1, FOXJ2, MED13L, ZNF281, ARID4B, MCM6, ZNF76,
CCDC138, CEP68, SEC24A, IGBP1, GTF3C5, NUP133, CSPP1, AKAP8L, L1TD1, MGC27382, POLA2, SLC25A42, EXOSC2, RALGAPA2, DHX32, KMT5B, TBC1D23, MSX2P1, PI4KB, SLC27A3, ABCA10, NRG2, MKRN2, DDX47, BDP1,
MLLT10, SRSF8, SS18L1, MIR4453HG, GABRA6, CRYZL1, MED26, SYNE2, CHD7, SLC4A5, LOC283588, TCEANC, TMEM11, ERC1, HSF4, WDR89, KRTAP5-AS1, ZNF175, DDX46, TRIM11, ZNF669, KLHL23, COX10, H1-10, TMED4,
CUZD1, TFCP2, LOC100128239, EIF2B4, EIF2S1, HFM1, DNM3, PRPF3, PRPSAP2, RRAGD, LRFN4, RBM14, PCDHA11, ELMO2, CEP295, HYCC2, EEF2K, SBNO1, CDIPT, CHKB, CNNM4, MDC1, ALG10B, CNOT2, SCNN1G,
C1orf162, HIPK1, GABPB1-AS1, NAA16, SLC9A3-OT1, SFXN3, ZC3H18, SPDYE5, NAB1, COQ8A, TRIM39, STAG2, EXPH5, ZNF836, MDK, SERBP1, LOC100133299, PHC3, HMGN2P46, MPZL3, NDP, USP39, ANKHD1, RNF115, BTG1,
IL16, RBM5, KLHL34, DND1P1, PRH1, SRRM2, FAM24B, SMCHD1, ZNG1E, AVIL, PRCD, FANCM, UBE3B, RFWD3, MARCHF8, ARNT, TSC22D3, GIT2, GNRH1, USP16, AP4B1, ZNF232, SLC38A10, HDX, VPS54,
PLPP6, ICE2, RBL1, HAUS1, BLOC1S4, AREL1, EMSY, BAK1, GOLGA6C, CUL3, LSM14A, PIDD1, NFRKB, RPL15, TNNC1, RPAIN, MTHFSD, ZNF749, HNRNPA1L2, PDCD4, PPHLN1, HIF1A, TTC31, GYS1, MTHFD1L,
ZNF761, ZSCAN25, INTS11, CCDC136, PCMTD1, STAT2, NACA2, CERKL, PCMTD2, ZNF671, USP32P2, KIN, MTERF1, ALG6, LOC441722, RPL13AP20, DIS3, HK1, DHX9, ZBTB41, C11orf58, ZNF236, ATG10, CLP1, PEX13,
ZNF430, U2SURP, CSTF2, RAB33B, YIPF7, SLC26A5, UBA2, FABP7, FAM241B, SPON2, CCDC85C, LOC646127, RIT2, INO80, SON, PSIP1, MOB3C, ZNF397, CCSER1, NME6, TEKT3, DNASE1L2, ZNF611, FBXO17, SMG1P1,
NVL, MAGI1, LTA4H, AUP1, RBFA, KCNK3, SSRP1, SLC2A14, SRSF10, GLIS1, KRTAP4-4, TRNAU1AP, LOC441728, RPL22, TVP23C, CBLB, ZNF781, MED24, HNRNPDL, SLC25A44, RBM12, RANBP10, ARL5A, TSTD2, SRPK1,
FKBP14, IRS1, REPS1, RPL11, CNTLN, PTCHD1, EEF1AKMT2, PQBP1, ZNF582, TIMELESS, FBXW4P1, MDGA1, ATG4D, VSIG8, KLHL28, RPS6KL1, DHRS12, LINC00265, SMPDL3A, EIF4A3, CNOT10, CCDC144A, DRAP1, ANKDD1A, STK31,
SHF, ZFP30, EIF3F, ZSCAN26, LINC01011, ZDHHC21, CSGALNACT2, ZFAS1, TRMT2A, NUFIP2, CALN1, MCM8, ZNF57, HSD17B13, SLC2A12, GSE1, RBAK, KRT19, ZC3H11A, RFESD, GARRE1, PIGU, SVBP, DENND2B, ZNF709,
CEP89, PDPR, HNRNPH1, PRKAB2, AKT1, CSK, GLCE, SCLT1, NAE1, LOC440180, GAREM1, GTPBP1, HEATR3, AFG2A, SMC6, DCAF15, CTDNEP1, DOK4, GPATCH1, RSBN1L, ABO, DRG1, MADD, ZFAND2B, LIF,
TASOR2, SCAND2P, ZNF644, DGKE, NEMF, MTO1, SLC25A43, PCF11, FGF14, PCDHGB4, HDAC6, GPHN, PRKCZ, XPO4, EXOG, B4GALT3, SMARCB1, TNFSF4, SUGT1P3, SLC29A2, DIS3L2, HLTF, H3-3A, CYB5R4, OGFOD3,
SDF4, CCDC82, CASP12, LOC100133315, MTNR1A, SASS6, RBM41, GABPB1-IT1, SALL2, NSUN2, CARS2, PGC, SOCS5, FGF5, TOP2B, SYCP2L, DESI2, IBTK, PLA2R1, RADIL, VIT, ZNF627, LAMB2P1, STAC3, PLCL2,
RPL36AL, MICAL3, MCF2L, METTL25B, CAPN7, TNFRSF6B, UNG, LAT, HPCAL1, PDRG1, RBM27, XAGE3, RRN3, NXPH3, ZFC3H1, ABCD4, RPL17, PWARSN, RPL18, DUSP16, ZCWPW1, BANK1, PCOLCE, POFUT3, OXA1L,
ACSS2, RPL23AP32, GEMIN2, LOC100131943, FAM13A, MYH3, LAMC1, DCP1B, WSCD2, LOC646870, UTP11, MIRLET7BHG, CCAR1, ZNF605, POLN, MRPL43, PPIH, SUMO1P1, POGLUT2, LOC441124, RNF8, TBC1D9B, NFKBID, LOC256374, FEM1A,
CPLX4, TBC1D3, USP36, TPCN2, MGAT4B, SIDT2, ALMS1, TGM1, TRPM7, RASSF1, ZNF573, KTI12, SPSB3, CTBP1, PRKRA, CLN6, GPHRB, PMS1, SYF2, NALF2, MIR124-1HG, DDX21, PIGZ, KMT5C, ATXN2L,
ATAD3B, COLQ, DOP1B, H3C11, CFDP1, MXD4, ABHD18, CNOT3, PWWP2A, ECHDC2, CASP8AP2, GMEB2, LINC00115, GABPB1, ZNF862, HDDC2, SLIRP-OT1, ZNF75D, NR2F2-AS1, SLC25A17, EPC2, ZNF564, C8orf76, ADCK5, MED12,
PPP1CC, MATCAP1, CRB1, KCNJ12, BMS1P1, POT1, LIN7C, ZNF721, ZSCAN9, AASDH, SLC35A1, LOC100130285, SDHAF1, GINS1, SLC37A3, SETD1A, TXN2, WDCP, DNAJC17, BRWD3, TRMT9B, ZCCHC8, AGBL3, EDRF1, ENPP3,
LINC00615, PIGS, KMT2B, C14orf132, CIC, TRAF2, THOC3, SOX4, ECHDC3, ZBTB8A, H4C1, MEG3, H3-5, CALML4, DKFZP586I1420, CCNP, IQSEC3P3, ZNF514, ZNF140, PIGG, LOC440461, ABCD2, IL11RA, URB2, MAK16,
MAPK15, HERC3, RPS7, LCAT, COX20, ZNF234, SNX25, PUM2, PPP1R3E, FAM153B, LOC554206, CDK13, NR1D2, CSNK1A1, RTL1, TIMM21, PRMT7, P4HA3, NELFCD, NOP2, AMT, USP21, STK38, SPMIP10, HPS1,
H3Y1, OXSR1, GCNA, DENND4C, DEPDC1, ZNF337, DDIT4, RAB43, SIRT7, ZFP82, CA10, DCLRE1B, LOC220729, PAG1, COQ10A, CENPM, LOC285074, FBXL4, TCAIM, ZNF300, ACD, PCIF1, ERI1, POLB, PARP2,
ZNF678, SLFNL1, H3-3B, KCNJ11, SPTBN5, METTL14, CYP2E1, FAM27E5, CCDC107, TMEM237, TNFRSF25, JPT1, SYNE1, STPG4, TIMP4, SLC71A2, POP1, FAM209A, PROCA1, LOC100288367, BICDL1, TSNARE1, SIRT1, MTRES1, PTBP2,
ARIH1, TTC7B, TIA1, LOC100133920, ANKZF1, NGDN, GLIDR, ELN, ANKRD28, EIF4H, GMEB1, TCF15, H4C8, AKAP1, FLJ45513, NPM1, SLC16A9, LOC100286946, ADAM9, NUP107, AKAP12, TINF2, ILKAP, H3C13, ALDH1L2,
KLLN, ZNF160, HS3ST1, ATP5MG, RSF1, STAG1, UBAC1, MCU, HGC6.3, CTDSPL, CXXC1, SYT12, CTBP2P4, ZNF638, CTC1, ZC3H7A, ZNF441, OSBP2, ACSF3, TRMT61B, SFI1, GCNT1, C15orf61, CHD9, NUDCD1,
NCOA6, FCHO2, NBPF10, DUSP4, SEMA3G, ZSCAN22, LINC00473, HP1BP3, ABLIM1, KLHDC4, CBLN1, USP28, USP34, UBTF, ZNF561, RPL35A
